Organism: Rattus norvegicus
Source: NCI-Nature Pathway Interaction Database, Enrichment Map gene sets
Note: members projected from human orthologs

Genes (61):
Pla2g4a, Adcy8, Map2k2, Adcy2, Ednrb, Bcar1, Gnao1, Ptk2b, Adcy1, Plcb3, Gna14, Adcy7, Prkca, Gna15, Prkce, Gna11, Prkcd, Akt1, Rac1, Src, Plcb2, Fos, Adcy6, Gnal, Gnaq,
Raf1, Gnai3, Edn1, Prkch, Gnai1, Gnaz, Gnai2, Map2k1, Prkcq, Crk, Edn3, Jun, Slc9a3, Ednra, Col1a2, Plcb1, Prkcg, Hras, Prkcb, Adcy4, Jak2, Col3a1, Cysltr1, Edn2, Mapk1,
Gna12, Rhoa, Adcy5, Mapk3, Cysltr2, Mapk8, Mmp1, Slc9a1, Adcy3, Mapk14, Trpc6

Pathway: Endothelins
